Startle Reaction
Homo sapiens, Harmonizome dataset HuGE Navigator Gene-Phenotype Associations

Set type: phenotype
Association: gene-phenotype associations by automated GWAS curation
Measurement: genetic association by text-mining

Genes (30):
- NRG1 (neuregulin 1)
- BDNF (brain derived neurotrophic factor)
- MAOA (monoamine oxidase A)
- DRD4 (dopamine receptor D4)
- NPSR1 (neuropeptide S receptor 1)
- CNR2 (cannabinoid receptor 2)
- CHRNB2 (cholinergic receptor nicotinic beta 2 subunit)
- RELA (RELA proto-oncogene, NF-kB subunit)
- EGF (epidermal growth factor)
- SLC6A3 (solute carrier family 6 member 3)
- SHMT1 (serine hydroxymethyltransferase 1)
- GRIN2A (glutamate ionotropic receptor NMDA type subunit 2A)
- DRD2 (dopamine receptor D2)
- CHRNA4 (cholinergic receptor nicotinic alpha 4 subunit)
- DRD3 (dopamine receptor D3)
- COMT (catechol-O-methyltransferase)
- FAAH (fatty acid amide hydrolase)
- SLC6A4 (solute carrier family 6 member 4)
- ADORA2A (adenosine A2a receptor)
- HTR2A (5-hydroxytryptamine receptor 2A)
- TCF4 (transcription factor 4)
- CHRNA3 (cholinergic receptor nicotinic alpha 3 subunit)
- TPH2 (tryptophan hydroxylase 2)
- CACNA1C (calcium voltage-gated channel subunit alpha1 C)
- AVPR1A (arginine vasopressin receptor 1A)
- STMN1 (stathmin 1)
- OPRM1 (opioid receptor mu 1)
- PRODH (proline dehydrogenase 1)
- CNR1 (cannabinoid receptor 1)
- ANK3 (ankyrin 3)
